Organism: Homo sapiens
Source: Probes & Drugs

Targets (4):
- KCNH2 (potassium voltage-gated channel subfamily H member 2): biochemical pActivity 4.08
- NTRK3 (neurotrophic receptor tyrosine kinase 3): cellular pActivity 8.66
- NTRK2 (neurotrophic receptor tyrosine kinase 2): cellular pActivity 8.21
- NTRK1 (neurotrophic receptor tyrosine kinase 1): biochemical pActivity 8.64; cellular pActivity 8.08

Compound: PF-06733804
